Organism: Homo sapiens
Source: Harmonizome dataset GO Biological Process Annotations 2023
Set type: biological process
Association: gene-biological process associations from curated gene annotations
Measurement: association by literature curation

Genes (12):
- DCT (dopachrome tautomerase)
- FANCA (FA complementation group A)
- HPD (4-hydroxyphenylpyruvate dioxygenase)
- IL4I1 (interleukin 4 induced 1)
- IYD (iodotyrosine deiodinase)
- OCA2 (OCA2 melanosomal transmembrane protein)
- PAH (phenylalanine hydroxylase)
- SLC45A2 (solute carrier family 45 member 2)
- TAT (tyrosine aminotransferase)
- TH (tyrosine hydroxylase)
- THAP4 (THAP domain containing 4)
- TYR (tyrosinase)

Gene set: tyrosine metabolic process
The chemical reactions and pathways involving tyrosine, an aromatic amino acid, 2-amino-3-(4-hydroxyphenyl)propanoic acid. (Gene Ontology, GO_0006570)
Link: http://amigo.geneontology.org/amigo/term/GO_0006570
